# TVP23B

Organism: Homo sapiens
Source: miEAA, miRTarBase mature

microRNAs (14):
- hsa-miR-3978
- hsa-miR-875-3p
- hsa-miR-6793-3p
- hsa-miR-6769a-3p
- hsa-miR-3692-5p
- hsa-miR-651-3p
- hsa-miR-5699-5p
- hsa-miR-1287-5p
- hsa-miR-4323
- hsa-miR-25-3p
- hsa-miR-1287-3p
- hsa-miR-5582-3p
- hsa-miR-3135b
- hsa-miR-3943
